Leptin Insulin Signaling Overlap WP578
Mus musculus, Enrichr library WikiPathways 2024 Mouse

Set type: genes taking part in a curated pathway
Resource: https://www.wikipathways.org/

Genes (18):
- Akt1 (Akt serine/threonine kinase 1)
- Dgkz (diacylglycerol kinase zeta)
- Ins1 (insulin I)
- Insr (insulin receptor)
- Irs1 (insulin receptor substrate 1)
- Irs2 (insulin receptor substrate 2)
- Irs3 (insulin receptor substrate 3)
- Irs4 (insulin receptor substrate 4)
- Jak2 (Janus kinase 2)
- Lep (leptin)
- Lepr (leptin receptor)
- Pdpk1 (3-phosphoinositide dependent protein kinase 1)
- Pik3cg (phosphatidylinositol-4,5-bisphosphate 3-kinase catalytic subunit gamma)
- Pik3r3 (phosphoinositide-3-kinase regulatory subunit 3)
- Socs1 (suppressor of cytokine signaling 1)
- Socs2 (suppressor of cytokine signaling 2)
- Socs3 (suppressor of cytokine signaling 3)
- Stat3 (signal transducer and activator of transcription 3)
